Organism: Homo sapiens
Source: KEA3, BioGRID 2021 library
Content: binding partners from BioGRID

Interacting proteins (18):
MTDH, TRIM25, SPATA1, HNRNPL, VIRMA, WNK1, SPDL1, PSMC3, BCAR1, YWHAZ, ESS2, SLC43A3, ATXN1, KLHL3, KLHL2, SMC1A, TSC22D4, SGK1

Kinase: WNK2 (WNK lysine deficient protein kinase 2)
